Organism: Homo sapiens
Source: Harmonizome dataset TISSUES Text-mining Tissue Protein Expression Evidence Scores
Set type: tissue
Association: protein-tissue associations from automated text-mining of biomedical literature
Measurement: association by text-mining

Genes (42):
- SH3RF1 (SH3 domain containing ring finger 1)
- TRIM15 (tripartite motif containing 15)
- TRIM10 (tripartite motif containing 10)
- MAPK8 (mitogen-activated protein kinase 8)
- PARD6A (par-6 family cell polarity regulator alpha)
- MAPK9 (mitogen-activated protein kinase 9)
- TRIM26 (tripartite motif containing 26)
- C1GALT1 (core 1 synthase, glycoprotein-N-acetylgalactosamine 3-beta-galactosyltransferase 1)
- JUN (Jun proto-oncogene, AP-1 transcription factor subunit)
- RIN1 (Ras and Rab interactor 1)
- GALNT12 (polypeptide N-acetylgalactosaminyltransferase 12)
- BMPER (BMP binding endothelial regulator)
- TBX6 (T-box transcription factor 6)
- MKKS (MKKS centrosomal shuttling protein)
- MAP4K4 (mitogen-activated protein kinase kinase kinase kinase 4)
- CDC42 (cell division cycle 42)
- MNX1 (motor neuron and pancreas homeobox 1)
- LGALS4 (galectin 4)
- SPAST (spastin)
- ULK1 (unc-51 like autophagy activating kinase 1)
- MYO6 (myosin VI)
- STOM (stomatin)
- SLC11A1 (solute carrier family 11 member 1)
- FUT3 (fucosyltransferase 3 (Lewis blood group))
- BMP1 (bone morphogenetic protein 1)
- MAP2K4 (mitogen-activated protein kinase kinase 4)
- CHRD (chordin)
- CTNND1 (catenin delta 1)
- RAP2B (RAP2B, member of RAS oncogene family)
- RAB1B (RAB1B, member RAS oncogene family)
- SAR1A (secretion associated Ras related GTPase 1A)
- ARF3 (ARF GTPase 3)
- SLC11A2 (solute carrier family 11 member 2)
- EPB41 (erythrocyte membrane protein band 4.1)
- MMP10 (matrix metallopeptidase 10)
- LAMB2 (laminin subunit beta 2)
- MSN (moesin)
- BSG (basigin (Ok blood group))
- NOG (noggin)
- SMAD4 (SMAD family member 4)
- DNM2 (dynamin 2)
- CDH1 (cadherin 1)

Gene set: amnioserosa
The amnioserosa is an extraembryonic, epithelial tissue that covers the dorsal side of the Drosophila embryo. (BRENDA Tissue and Enzyme Source Ontology, BTO_0004800)
